Organism: Homo sapiens
Source: Gene Ontology annotations
Aspect: molecular function
Evidence codes: IBA biological aspect of ancestor; IDA direct assay; IEA electronic annotation; IMP mutant phenotype; ISS sequence or structural similarity; NAS non-traceable author statement; TAS traceable author statement

Genes annotated directly (19):
- SCARA3: enables, TAS PMID:9580669
- LRP1: enables, TAS (occurs in mononuclear phagocyte; occurs in microglial cell) PMID:11240025
- CD36 (CD36 molecule (CD36 blood group)): enables, TAS (occurs in mononuclear phagocyte) PMID:11240025; IMP (has input ComplexPortal:CPX-1134; occurs in microglial cell; part of amyloid-beta clearance by cellular catabolic process; has input ComplexPortal:CPX-1070; occurs in microglial cell) PMID:18941241; TAS (occurs in cell surface) PMID:29111364; IBA
- COLEC12 (collectin subfamily member 12): enables, TAS PMID:11162630; IDA PMID:11564734
- CXCL16 (C-X-C motif chemokine ligand 16): enables, TAS PMID:11060282; IEA; IBA
- MEGF10 (multiple EGF like domains 10): enables, IDA PMID:27170117; IBA
- STAB2 (stabilin 2): enables, IDA PMID:12077138; IEA
- SCARB1: enables, TAS (occurs in mononuclear phagocyte) PMID:11240025; IBA
- SCARB2: enables, TAS (occurs in plasma membrane) PMID:25202012; IEA; IBA; ISS (has input phosphatidyl-L-serine) PMID:29199275
- SCARF2: enables, IEA; IBA
- LGALS3BP (galectin 3 binding protein): enables, TAS PMID:8390986
- CD163 (CD163 molecule): enables, NAS PMID:8370408; TAS PMID:8370408; IBA
- DMBT1 (deleted in malignant brain tumors 1): enables, TAS PMID:10485905; IDA PMID:19189310; NAS PMID:9288095; IBA
- SCARF1: enables, IDA PMID:9395444; IEA; IBA
- ACKR3: enables, IMP PMID:22300987
- AGER: enables, TAS (occurs in mononuclear phagocyte; occurs in microglial cell) PMID:11240025
- STAB1 (stabilin 1): enables, IDA PMID:12077138; IEA
- SSC5D: enables, ISS; IBA; IEA
- MSR1: enables, TAS (occurs in mononuclear phagocyte; occurs in microglial cell) PMID:11240025; TAS PMID:2251254; IEA; IBA

Genes annotated directly: enables, IBA (6):
- CD163L1 (CD163 molecule like 1)
- CD6 (CD6 molecule)
- MEGF6 (multiple EGF like domains 6)
- SCARA5
- SCART1
- SSC4D

Genes annotated directly: enables, IEA (7):
ACKR4, EGFEM1P, ENDOU, ENPP1, ENPP2, PRG4, VTN

Complexes and other annotated entities (1):
- Chemerin-CCRL2 receptor-ligand scavenger complex: enables, NAS PMID:39466725

GO term: scavenger receptor activity
Combining with any modified low-density lipoprotein (LDL) or other polyanionic ligand and delivering the ligand into the cell via endocytosis. Ligands include acetylated and oxidized LDL, Gram-positive and Gram-negative bacteria, apoptotic cells, amyloid-beta fibrils, and advanced glycation end products (AGEs).
Identifier: GO:0005044
Parent terms: is a cargo receptor activity
